# STAT3

Organism: Homo sapiens
Source: miEAA, miRTarBase mature

microRNAs (79):
- hsa-let-7a-5p
- hsa-let-7c-5p
- hsa-let-7e-5p
- hsa-miR-106a-5p
- hsa-miR-106b-5p
- hsa-miR-1178-3p
- hsa-miR-1181
- hsa-miR-1234-3p
- hsa-miR-124-3p
- hsa-miR-124-5p
- hsa-miR-125a-5p
- hsa-miR-125b-5p
- hsa-miR-1288-5p
- hsa-miR-130b-3p
- hsa-miR-138-2-3p
- hsa-miR-148a-3p
- hsa-miR-155-5p
- hsa-miR-17-5p
- hsa-miR-181a-5p
- hsa-miR-200a-3p
- hsa-miR-20a-5p
- hsa-miR-20b-5p
- hsa-miR-21-3p
- hsa-miR-21-5p
- hsa-miR-223-3p
- hsa-miR-23a-3p
- hsa-miR-29b-1-5p
- hsa-miR-29b-3p
- hsa-miR-3199
- hsa-miR-323a-3p
- hsa-miR-337-3p
- hsa-miR-340-5p
- hsa-miR-365a-5p
- hsa-miR-365b-5p
- hsa-miR-371b-3p
- hsa-miR-375-3p
- hsa-miR-410-5p
- hsa-miR-4270
- hsa-miR-4438
- hsa-miR-4441
- hsa-miR-4516
- hsa-miR-4684-5p
- hsa-miR-4685-5p
- hsa-miR-4720-3p
- hsa-miR-4768-5p
- hsa-miR-4778-3p
- hsa-miR-4804-3p
- hsa-miR-500b-3p
- hsa-miR-519a-3p
- hsa-miR-519d-3p
- hsa-miR-520c-3p
- hsa-miR-544a
- hsa-miR-548n
- hsa-miR-5581-3p
- hsa-miR-5681a
- hsa-miR-618
- hsa-miR-6754-5p
- hsa-miR-6760-5p
- hsa-miR-6762-3p
- hsa-miR-6789-3p
- hsa-miR-6807-5p
- hsa-miR-6809-3p
- hsa-miR-6833-3p
- hsa-miR-6837-5p
- hsa-miR-6845-3p
- hsa-miR-6871-3p
- hsa-miR-6872-3p
- hsa-miR-6875-3p
- hsa-miR-6878-5p
- hsa-miR-7110-3p
- hsa-miR-7113-5p
- hsa-miR-7151-3p
- hsa-miR-7158-5p
- hsa-miR-8052
- hsa-miR-874-3p
- hsa-miR-877-3p
- hsa-miR-922
- hsa-miR-92a-3p
- hsa-miR-93-5p
